# hck

Organism: Homo sapiens
Source: Harmonizome dataset GeneRIF Biological Term Annotations
Set type: biological term
Association: gene-biological term associations from literature-supported statements describing functions of genes
Measurement: association by literature curation

HCK proto-oncogene, Src family tyrosine kinase. The protein encoded by this gene is a member of the Src family of tyrosine kinases. This protein is primarily hemopoietic, particularly in cells of the myeloid and B-lymphoid lineages. It may help couple the Fc receptor to the activation of the respiratory burst. In addition, it may play a role in neutrophil migration and in the degranulation of neutrophils. Multiple isoforms with different subcellular distributions are produced due to both alternative splicing and the use of alternative translation initiation codons, including a non-AUG (CUG) codon. [provided by RefSeq, Feb 2010] (NCBI Entrez Gene Database, 3055)

Genes (21):
- IL6 (interleukin 6)
- ABL1 (ABL proto-oncogene 1, non-receptor tyrosine kinase)
- BCR (BCR activator of RhoGEF and GTPase)
- EIF2AK2 (eukaryotic translation initiation factor 2 alpha kinase 2)
- LYN (LYN proto-oncogene, Src family tyrosine kinase)
- JAK3 (Janus kinase 3)
- KIT (KIT proto-oncogene, receptor tyrosine kinase)
- CEBPB (CCAAT enhancer binding protein beta)
- EHF (ETS homologous factor)
- ADAM15 (ADAM metallopeptidase domain 15)
- TP53 (tumor protein p53)
- CSF3R (colony stimulating factor 3 receptor)
- WAS (WASP actin nucleation promoting factor)
- CSF1R (colony stimulating factor 1 receptor)
- SPIB (Spi-B transcription factor)
- HCK (HCK proto-oncogene, Src family tyrosine kinase)
- LCK (LCK proto-oncogene, Src family tyrosine kinase)
- RAPGEF1 (Rap guanine nucleotide exchange factor 1)
- FGR (FGR proto-oncogene, Src family tyrosine kinase)
- SRC (SRC proto-oncogene, non-receptor tyrosine kinase)
- TNF (tumor necrosis factor)
